Relations of Homo sapiens TXNRD1 in MSigDB transcription factor motif sets, through Pathway Commons

TXNRD1 has its expression controlled by HOXA3; LEF1; MAFG; NFE2L1; NFE2L2 [PMID 12506115, 17234762, 19710929, 20460467, 21402726, 22036727 and 4 more]; SP1.